# positive regulation of intrinsic apoptotic signaling pathway by p53 class mediator

Organism: Canis lupus familiaris
Source: Gene Ontology annotations
Aspect: biological process
Evidence codes: IEA electronic annotation

Any process that activates or increases the frequency, rate or extent of intrinsic apoptotic signaling pathway by p53 class mediator.

Genes annotated directly (2):
- MSX1 (msh homeobox 1): involved in, IEA
- TP53BP1 (tumor protein p53 binding protein 1): involved in, IEA

Identifier: GO:1902255
Synonyms: positive regulation of intrinsic apoptotic signaling pathway by signal transduction by p53 class mediator; up regulation of intrinsic apoptotic signaling pathway by p53 class mediator; up regulation of intrinsic apoptotic signaling pathway by signal transduction by p53 class mediator; up-regulation of intrinsic apoptotic signaling pathway by p53 class mediator; up-regulation of intrinsic apoptotic signaling pathway by signal transduction by p53 class mediator; upregulation of intrinsic apoptotic signaling pathway by p53 class mediator
Parent terms: is a positive regulation of signal transduction by p53 class mediator; is a regulation of intrinsic apoptotic signaling pathway by p53 class mediator; is a positive regulation of intrinsic apoptotic signaling pathway
Regulates: positively regulates intrinsic apoptotic signaling pathway by p53 class mediator
